Organism: Homo sapiens
Source: MSigDB 2026.2.Hs, Human Phenotype Ontology

Members (34):
PDHA1, SP110, RILPL1, LRP12, KIAA0586, NHLRC1, HLA-DQB1, CSPP1, LONP1, DOT1L, NOS1, ATP6V0A1, PIGN, NUTM2B-AS1, ASAH1, MID1, ABCD3, EPM2A, PIK3CD, GIPC1, NFIX, KDM6A, KAT6A, HLA-DQA1, IGBP1,
SLC25A24, KNSTRN, GBA1, CRLF1, NOTCH2NLC, TBC1D32, FBXO22, NTRK1, KMT2D

Set: HP_RECURRENT_ASPIRATION_PNEUMONIA
Recurrent aspiration pneumonia. Increased susceptibility to aspiration pneumonia, defined as pneumonia due to breathing in foreign material, as manifested by a medical history of repeated episodes of aspiration pneumonia. [https://orcid.org/0000-0002-0736-9199]
Exact source: HP:0002100
